Phenotype: increased tidal volume
Species: Mus musculus
Database: Mouse Genome Informatics, Mammalian Phenotype annotations of single-gene genotypes
Description: greater than the normal volume of air inspired or expired during each normal respiratory cycle
Identifier: MP:0005585
Parent terms: is a abnormal tidal volume

Genes whose perturbation gives this phenotype (11):
- Drd2 (dopamine receptor D2): Drd2<tm1Low>/Drd2<tm1Low> PMID:10956362
- Ighmbp2 (immunoglobulin mu DNA binding protein 2): Ighmbp2<em1Cll>/Ighmbp2<em1Cll> PMID:34726235
- Egln1 (egl-9 family hypoxia-inducible factor 1): Egln1<tm1.1Fsl>/Egln1<+> PMID:24121508
- Chrnb2 (cholinergic receptor nicotinic beta 2 subunit): Chrnb2<tm1Jpc>/Chrnb2<tm1Jpc> PMID:15450117
- Ache (acetylcholinesterase): Ache<tm1.1Pata>/Ache<tm1.1Pata> PMID:18977317; Ache<tm4Pata>/Ache<tm4Pata> PMID:18977317
- Hif1an (hypoxia-inducible factor 1, alpha subunit inhibitor): Hif1an<tm1.2Rsjo>/Hif1an<tm1.2Rsjo> PMID:20399150
- Gpank1 (G patch domain and ankyrin repeats 1): Gpank1<tm1.1(KOMP)Vlcg>/Gpank1<tm1.1(KOMP)Vlcg>
- Nos1 (nitric oxide synthase 1, neuronal): Nos1<tm1Plh>/Nos1<tm1Plh> PMID:9679181
- Phox2a (paired-like homeobox 2a): Phox2a<tm1Jbr>/Phox2a<+> PMID:17218061
- Nipal3 (NIPA-like domain containing 3): Nipal3<tm1Pbfd>/Nipal3<tm1Pbfd> PMID:19738379
- Adamts7 (ADAM metallopeptidase with thrombospondin type 1 motif 7): Adamts7<tm1a(KOMP)Wtsi>/Adamts7<tm1a(KOMP)Wtsi> PMID:25712208
